Sch-45752
Homo sapiens, Probes & Drugs

Targets (27):
- KDM4E (lysine demethylase 4E): biochemical pActivity 5.05
- FABI: biochemical pActivity 5.72
- GAA (alpha glucosidase): biochemical pActivity 4.45
- BOTA: biochemical pActivity 4.54
- GCGR (glucagon receptor): cellular pActivity 4.7
- ALPL (alkaline phosphatase, biomineralization associated): biochemical pActivity 4.57
- L3MBTL1 (L3MBTL histone methyl-lysine binding protein 1): biochemical pActivity 6.2
- FTL (ferritin light chain): biochemical pActivity 4.8
- NPSR1 (neuropeptide S receptor 1): biochemical pActivity 5.0
- PTPN11 (protein tyrosine phosphatase non-receptor type 11): biochemical pActivity 4.8
- THRB (thyroid hormone receptor beta): biochemical pActivity 4.35
- MEN1 (menin 1): biochemical pActivity 5.4
- MAPK1 (mitogen-activated protein kinase 1): biochemical pActivity 5.25
- MAPT (microtubule associated protein tau): biochemical pActivity 5.65
- ALDH1A1 (aldehyde dehydrogenase 1 family member A1): biochemical pActivity 4.35
- M1AAP: biochemical pActivity 4.19
- SKA: biochemical pActivity 6.3
- RORC (RAR related orphan receptor C): biochemical pActivity 5.1
- MCL1 (MCL1 apoptosis regulator, BCL2 family member): biochemical pActivity 5.83
- RECQL (RecQ like helicase): biochemical pActivity 4.75
- DNAB: biochemical pActivity 5.66
- IAP: biochemical pActivity 4.66
- ALPG (alkaline phosphatase, germ cell): biochemical pActivity 4.68
- RAD51 (RAD51 recombinase): biochemical pActivity 5.8
- POLB (DNA polymerase beta): biochemical pActivity 4.75
- APEX1 (apurinic/apyrimidinic endodeoxyribonuclease 1): biochemical pActivity 4.7
- KMT2A (lysine methyltransferase 2A): biochemical pActivity 5.4
